H4 histone acetyltransferase activity
Homo sapiens, miEAA, miRPathDB GO Molecular function mature

microRNAs (1):
- hsa-miR-5190
